Transcription factor: SHOX2 (SHOX homeobox 2)
Species: Homo sapiens
Database: ChEA3 tissue library, fibroblast
Content: genes co-expressed with the factor in samples of this tissue

Co-expressed genes (300):
APCDD1, TWIST1, SMARCA2, ADAM33, HOXA10, GRIA1, PRSS12, WNT11, OSR2, APOD, PLA2R1, TSHZ1, TWIST2, THRA, GPNMB, GABRE, LUM, SECTM1, GRIA3, NIPAL2, C1RL, PDZRN3, CBX7, MLLT6, DNM1,
SERPING1, IRAK3, C14orf132, NFATC4, DAAM2, HOXA11, SIM1, BOC, EGFL6, C1R, IRX5, MKX, FAM20A, TSHZ2, THNSL2, REV3L, IL1R1, ZNF395, MOXD1, FBLN2, KBTBD11, FKBP9, ZBTB4, LAMA4, EVL,
COL16A1, FBLN1, RCAN2, PDGFRB, MXRA5, TCF4, COLEC12, RNF150, C1S, JDP2, ZCCHC24, ADGRD1, THBS2, AEBP1, ACKR4, EHBP1, ITIH5, PTPN13, VSIR, C10orf105, SETBP1, BHLHE22, RGL1, COL3A1, HOXD11,
XPC, LRRN4CL, MASP1, PTGR3, LOXL4, GAS1, ZBTB7A, SV2B, PDE4DIP, TCIM, HIC1, TMEM119, DHRS3, CH25H, MXI1, NRCAM, STAC, MME, MAB21L1, PDE4A, MAF, IRX3, VGLL3, PKD1P1, ADGRA2,
SULF2, CBLN3, CHST2, CTSO, SLC8A2, SELENOP, SLIT3, SLK, VSTM4, FBXL7, ADM, CD302, VDR, COL15A1, ARNT, PLXNC1, SLIT2, ABTB1, CTSF, PLEKHH3, CPXM2, ANKRD29, SMARCC2, PLEKHA4, MXRA5Y,
WIPF1, SLC49A3, SBF2, TCEA3, EVC, PIK3R1, RECK, PTGFR, OLFML1, ADCY3, RAB11FIP2, TGFBR3, HOXA9, KIF26B, SSC5D, NT5C1A, MR1, PODN, ENPP2, ZFP36L2, WNT5A, SSPN, PRELP, TTLL3, PLSCR4,
ARHGEF25, SPPL3, DDX24, H6PD, TNS3, MBD2, ACSS1, ABCB4, HR, STAT2, TXLNB, HOXC4, ECM2, HDAC7, ALOX15, SOX12, OAF, MRC2, NBEA, IRS2, WBP1L, PAM, KLF9, TMEM98, NLGN4Y,
CACNA1C, PGRMC1, ATXN1, LRIG3, CYP26B1, RHOQ, GPR153, ANTXR1, IGHV3-22, RORA, LTBP3, DDR2, MAP3K10, NBL1, HAND2, GRID1, CREBRF, ZC3H6, GRIP2, ZBTB47, SNX9, HLA-A, SNX1, TMTC2, SNX29,
RPS4Y1, TAPT1, MARCKS, CALCOCO1, CPZ, PTH1R, CXCL12, AC138969.4, DCHS1, PODNL1, ARHGAP26, PBX1, TNRC18, RP11-958N24.1, EMILIN2, LRP3, ABCA5, AC240274.1, CACNA1G, TBX15, APP, BHMT2, NTN1, STEAP2, HEPH,
RABGAP1, CYBRD1, FBLN7, CBX6, MFAP4, IRF2BPL, LMCD1, CNTN3, ASH1L, SLC35E2B, SVEP1, APLP2, KLHL24, DPYD, MTSS2, JMJD7-PLA2G4B, AHSA2P, B2M, CIMAP1B, TSPOAP1, CCNG2, PRRX1, PDGFRA, ALPK2, TNS2,
PKD1, PRDM2, MDFIC, PTK7, TBX18, MFAP2, TTC7A, NDN, ATG14, PGF, MPHOSPH8, PNMA8B, AHRR, CHD3, OPTN, MMP2, MBL1P, SYT11, RP9P, COL1A2, SASH1, YPEL3, CASKIN1, SAP30L, DCN,
LAYN, ZFP36L1, MTURN, ADCY4, SLC22A3, CD109, HLA-DRB5, ACVRL1, PTGER3, ULK2, INSYN1, MAN1A2, SLC27A1, CHDH, COL8A2, CTDSP1, CYP7B1, LAMB2, MTMR9LP, KANK2, CEBPB, CD40, STAT5B, BRINP1, NUMBL
